Disease: familial hemiplegic migraine 2
Species: Homo sapiens
Database: Alliance of Genome Resources disease annotations
Description: A familial hemiplegic migraine that has material basis in heterozygous mutation in ATP1A2 on 1q23.2.
Identifier: DOID:0111182
Synonyms: Familial Hemiplegic Migraine, Type 2; FHM2; MHP2
Parent terms: is a familial hemiplegic migraine
Evidence codes: IAGP association of genotype and phenotype; IEA electronic annotation

Associated genes (1):
- ATP1A2 (ATPase Na+/K+ transporting subunit alpha 2): implicated via orthology, IEA based on Atp1a2 (Mmu) | implicated, IAGP
